Organism: Homo sapiens
Source: Rat Genome Database disease ontology annotations
Evidence codes: IAGP association of genotype and phenotype

Genes annotated directly (2):
- CLPB (ClpB family mitochondrial disaggregase): IAGP from ClinVar; IAGP from OMIM; IAGP from ClinVar PMID:16199547; 8 more
- ARV1 (ARV1 fatty acid homeostasis modulator): IAGP from ClinVar PMID:25741868

Disease: 3-methylglutaconic aciduria type 7b
A 3-methylglutaconic aciduria that has material basis in homozygous or compound heterozygous loss-of-function mutations in the CLPB gene on chromosome 11q13.4.
Identifier: DOID:0081134
Synonyms: 3-methylglutaconic aciduria, type VIIB; 3-methylglutaconic aciduria, type VIIB, autosomal recessive; 3-methylglutaconic aciduria with cataracts, neurologic involvement and neutropenia; MEGCANN; MGCA7B
Parent terms: is a autosomal recessive disease; is a 3-methylglutaconic aciduria type 7
